positive regulation of embryonic development
Homo sapiens, Harmonizome dataset GO Biological Process Annotations 2023

Any process that activates or increases the frequency, rate or extent of embryonic development. (Gene Ontology, GO_0040019)

Link: http://amigo.geneontology.org/amigo/term/GO_0040019
Set type: biological process
Association: gene-biological process associations from curated gene annotations
Measurement: association by literature curation

Genes (21):
FOXA2, B4GALT5, OTX2, ZBED3, SCX, NIBAN2, WNT4, TLE6, RBM19, LHX1, TENM4, NLRP5, WNT1, NR2C2, UTP25, OXSR1, CFL1, PLCB1, KHDC3L, WNT3A, RACK1
